# mitochondrial DNA metabolic process

Organism: Saccharomyces cerevisiae S288C
Source: Gene Ontology annotations
Aspect: biological process
Evidence codes: IBA biological aspect of ancestor; IDA direct assay; IMP mutant phenotype; TAS traceable author statement

The chemical reactions and pathways involving mitochondrial DNA.

Genes annotated directly (7):
- CCE1 (cruciform cutting endonuclease): involved in, IBA
- HMI1 (ATP-dependent 3'-5' DNA helicase): involved in, IMP PMID:16358299
- IRC3 (double-stranded DNA-dependent ATPase): involved in, IMP PMID:25389272
- MRS1 (Mrs1p): involved in, IBA
- PIM1 (ATP-dependent Lon protease PIM1): involved in, TAS PMID:9620272
- RRG9 (mitochondrial ribosome assembly protein RRG9): involved in, IMP PMID:19751518
- SSC1 (Hsp70 family ATPase SSC1): involved in, IDA PMID:1628629

Complexes and other annotated entities (1):
- Endonuclease SceI: involved in, IDA PMID:1628629

Further genes annotated to more specific terms (9):
MGM101, RNH1, MIP1, MSH1, SUV3, RAD59, RAD51, RAD52, RIM1

Identifier: GO:0032042
Synonyms: mitochondrial DNA metabolism; mtDNA metabolic process; mtDNA metabolism
Parent terms: is a DNA metabolic process
Child terms with annotated genes: mitochondrial DNA replication (4); mitochondrial DNA catabolic process (1); mitochondrial DNA repair (5); mitochondrion DNA recombination (1)
